Fli1
Mus musculus, miEAA, TransmiR Transcription factors precursor

microRNAs (595):
mmu-let-7i, mmu-mir-101b, mmu-mir-101c, mmu-mir-103-1, mmu-mir-103-2, mmu-mir-106b, mmu-mir-10a, mmu-mir-1190, mmu-mir-1192, mmu-mir-1198, mmu-mir-1199, mmu-mir-12178, mmu-mir-12180, mmu-mir-12181, mmu-mir-12185, mmu-mir-12186, mmu-mir-12187, mmu-mir-12188, mmu-mir-12191, mmu-mir-12192, mmu-mir-12193, mmu-mir-12196, mmu-mir-12197, mmu-mir-12201, mmu-mir-12202,
mmu-mir-126a, mmu-mir-1271, mmu-mir-128-1, mmu-mir-128-2, mmu-mir-129-1, mmu-mir-129-2, mmu-mir-1291, mmu-mir-129b, mmu-mir-1306, mmu-mir-130b, mmu-mir-130c, mmu-mir-132, mmu-mir-139, mmu-mir-140, mmu-mir-142a, mmu-mir-146b, mmu-mir-148b, mmu-mir-151, mmu-mir-153, mmu-mir-155, mmu-mir-15b, mmu-mir-16-2, mmu-mir-1668, mmu-mir-17, mmu-mir-181c,
mmu-mir-181d, mmu-mir-1839, mmu-mir-1843a, mmu-mir-1843b, mmu-mir-185, mmu-mir-186, mmu-mir-188, mmu-mir-1892, mmu-mir-1893, mmu-mir-1894, mmu-mir-1896, mmu-mir-1898, mmu-mir-18a, mmu-mir-1901, mmu-mir-1902, mmu-mir-1903, mmu-mir-1904, mmu-mir-1905, mmu-mir-1907, mmu-mir-191, mmu-mir-1927, mmu-mir-1929, mmu-mir-1930, mmu-mir-1931, mmu-mir-1932,
mmu-mir-1933, mmu-mir-1934, mmu-mir-1936, mmu-mir-1938, mmu-mir-1942, mmu-mir-1945, mmu-mir-1946b, mmu-mir-1947, mmu-mir-1948, mmu-mir-1950, mmu-mir-1951, mmu-mir-1954, mmu-mir-1955, mmu-mir-1956, mmu-mir-1958, mmu-mir-195a, mmu-mir-1960, mmu-mir-1962, mmu-mir-1964, mmu-mir-1966, mmu-mir-1967, mmu-mir-1968, mmu-mir-196b, mmu-mir-1970b, mmu-mir-1970c,
mmu-mir-1981, mmu-mir-1982, mmu-mir-1983, mmu-mir-199b, mmu-mir-19a, mmu-mir-19b-1, mmu-mir-1b, mmu-mir-202, mmu-mir-207, mmu-mir-20a, mmu-mir-210, mmu-mir-212, mmu-mir-218-2, mmu-mir-219a-1, mmu-mir-219c, mmu-mir-21a, mmu-mir-21c, mmu-mir-22, mmu-mir-223, mmu-mir-23a, mmu-mir-23b, mmu-mir-24-1, mmu-mir-24-2, mmu-mir-25, mmu-mir-26a-1,
mmu-mir-26a-2, mmu-mir-26b, mmu-mir-27a, mmu-mir-27b, mmu-mir-2861, mmu-mir-28a, mmu-mir-290b, mmu-mir-292b, mmu-mir-29a, mmu-mir-29b-1, mmu-mir-29b-2, mmu-mir-29c, mmu-mir-301a, mmu-mir-301b, mmu-mir-3057, mmu-mir-3058, mmu-mir-3061, mmu-mir-3062, mmu-mir-3064, mmu-mir-3065, mmu-mir-3066, mmu-mir-3067, mmu-mir-3068, mmu-mir-3069, mmu-mir-3074-1,
mmu-mir-3074-2, mmu-mir-3075, mmu-mir-3076, mmu-mir-3077, mmu-mir-3082, mmu-mir-3083b, mmu-mir-3084-1, mmu-mir-3084-2, mmu-mir-3086, mmu-mir-3087, mmu-mir-3088, mmu-mir-3089, mmu-mir-3091, mmu-mir-3092, mmu-mir-3094, mmu-mir-3095, mmu-mir-3097, mmu-mir-3098, mmu-mir-30c-1, mmu-mir-30e, mmu-mir-3100, mmu-mir-3101, mmu-mir-3102, mmu-mir-3103, mmu-mir-3109,
mmu-mir-3110, mmu-mir-3112, mmu-mir-3154, mmu-mir-32, mmu-mir-320, mmu-mir-322, mmu-mir-324, mmu-mir-326, mmu-mir-33, mmu-mir-330, mmu-mir-331, mmu-mir-338, mmu-mir-339, mmu-mir-340, mmu-mir-342, mmu-mir-343, mmu-mir-344-1, mmu-mir-344b, mmu-mir-344c, mmu-mir-344d-3, mmu-mir-344e, mmu-mir-344h-1, mmu-mir-344h-2, mmu-mir-345, mmu-mir-3471-2,
mmu-mir-3473d, mmu-mir-3473e, mmu-mir-3473f, mmu-mir-3473g, mmu-mir-3474, mmu-mir-34b, mmu-mir-34c, mmu-mir-350, mmu-mir-351, mmu-mir-3535, mmu-mir-3547, mmu-mir-3569, mmu-mir-3572, mmu-mir-361, mmu-mir-3618, mmu-mir-362, mmu-mir-3620, mmu-mir-378a, mmu-mir-3960, mmu-mir-3965, mmu-mir-3971, mmu-mir-423, mmu-mir-425, mmu-mir-466q, mmu-mir-484,
mmu-mir-486a, mmu-mir-491, mmu-mir-496b, mmu-mir-497a, mmu-mir-497b, mmu-mir-500, mmu-mir-501, mmu-mir-503, mmu-mir-504, mmu-mir-5046, mmu-mir-5098, mmu-mir-5100, mmu-mir-5103, mmu-mir-5104, mmu-mir-5104b, mmu-mir-5107, mmu-mir-511, mmu-mir-5112, mmu-mir-5113, mmu-mir-5114, mmu-mir-5116, mmu-mir-5121, mmu-mir-5122, mmu-mir-5123, mmu-mir-5125,
mmu-mir-5129, mmu-mir-5130, mmu-mir-5131, mmu-mir-5132, mmu-mir-5134, mmu-mir-5135, mmu-mir-5136, mmu-mir-532, mmu-mir-546, mmu-mir-5615-1, mmu-mir-5617, mmu-mir-5618, mmu-mir-5619, mmu-mir-5620, mmu-mir-5621, mmu-mir-5622, mmu-mir-5623, mmu-mir-5624, mmu-mir-5625, mmu-mir-5627, mmu-mir-5710, mmu-mir-574, mmu-mir-592, mmu-mir-598, mmu-mir-6236,
mmu-mir-6238, mmu-mir-6345, mmu-mir-6353, mmu-mir-6359, mmu-mir-6361, mmu-mir-6366, mmu-mir-6367, mmu-mir-6371, mmu-mir-6374, mmu-mir-6376, mmu-mir-6386, mmu-mir-6387, mmu-mir-6391, mmu-mir-6397, mmu-mir-6399, mmu-mir-6400, mmu-mir-6403, mmu-mir-6407, mmu-mir-6414, mmu-mir-6417, mmu-mir-6418, mmu-mir-6516, mmu-mir-652, mmu-mir-6537, mmu-mir-6538,
mmu-mir-6539, mmu-mir-6541, mmu-mir-6546, mmu-mir-664, mmu-mir-671, mmu-mir-674, mmu-mir-6769b, mmu-mir-678, mmu-mir-680-1, mmu-mir-681, mmu-mir-686, mmu-mir-687, mmu-mir-688, mmu-mir-6896, mmu-mir-6897, mmu-mir-6898, mmu-mir-6899, mmu-mir-6900, mmu-mir-6901, mmu-mir-6902, mmu-mir-6904, mmu-mir-6905, mmu-mir-6907, mmu-mir-6908, mmu-mir-6910,
mmu-mir-6911, mmu-mir-6912, mmu-mir-6913, mmu-mir-6914, mmu-mir-6915, mmu-mir-6916, mmu-mir-6919, mmu-mir-692-1, mmu-mir-6920, mmu-mir-6921, mmu-mir-6922, mmu-mir-6923, mmu-mir-6924, mmu-mir-6926, mmu-mir-6927, mmu-mir-6928, mmu-mir-6929, mmu-mir-693, mmu-mir-6930, mmu-mir-6931, mmu-mir-6932, mmu-mir-6933, mmu-mir-6934, mmu-mir-6935, mmu-mir-6936,
mmu-mir-6937, mmu-mir-6938, mmu-mir-6939, mmu-mir-694, mmu-mir-6940, mmu-mir-6942, mmu-mir-6943, mmu-mir-6944, mmu-mir-6945, mmu-mir-6946, mmu-mir-6947, mmu-mir-6948, mmu-mir-6949, mmu-mir-695, mmu-mir-6950, mmu-mir-6951, mmu-mir-6952, mmu-mir-6953, mmu-mir-6954, mmu-mir-6955, mmu-mir-6956, mmu-mir-6957, mmu-mir-6958, mmu-mir-6959, mmu-mir-6960,
mmu-mir-6961, mmu-mir-6962, mmu-mir-6963, mmu-mir-6964, mmu-mir-6965, mmu-mir-6966, mmu-mir-6967-1, mmu-mir-6967-2, mmu-mir-6968, mmu-mir-697, mmu-mir-6970, mmu-mir-6971, mmu-mir-6973a, mmu-mir-6974, mmu-mir-6975, mmu-mir-6976, mmu-mir-6977, mmu-mir-6978, mmu-mir-6979, mmu-mir-698, mmu-mir-6980, mmu-mir-6981, mmu-mir-6983, mmu-mir-6984, mmu-mir-6985,
mmu-mir-6986, mmu-mir-6987, mmu-mir-6988, mmu-mir-6989, mmu-mir-6990, mmu-mir-6992, mmu-mir-6993, mmu-mir-6994, mmu-mir-6995, mmu-mir-6996, mmu-mir-6997, mmu-mir-6998, mmu-mir-6999, mmu-mir-700, mmu-mir-7001, mmu-mir-7002, mmu-mir-7003, mmu-mir-7005, mmu-mir-7006, mmu-mir-7007, mmu-mir-7008, mmu-mir-7009, mmu-mir-701, mmu-mir-7011, mmu-mir-7012,
mmu-mir-7013, mmu-mir-7014, mmu-mir-7015, mmu-mir-7016, mmu-mir-7019, mmu-mir-702, mmu-mir-7020, mmu-mir-7021, mmu-mir-7022, mmu-mir-7023, mmu-mir-7024, mmu-mir-7026, mmu-mir-7027, mmu-mir-7028, mmu-mir-7029, mmu-mir-7030, mmu-mir-7031, mmu-mir-7032, mmu-mir-7033, mmu-mir-7034, mmu-mir-7035, mmu-mir-7036a, mmu-mir-7036b, mmu-mir-7037, mmu-mir-7038,
mmu-mir-7039, mmu-mir-704, mmu-mir-7040, mmu-mir-7042, mmu-mir-7044, mmu-mir-7045, mmu-mir-7046, mmu-mir-7047, mmu-mir-7048, mmu-mir-7049, mmu-mir-705, mmu-mir-7050, mmu-mir-7051, mmu-mir-7052, mmu-mir-7053, mmu-mir-7054, mmu-mir-7057, mmu-mir-7058, mmu-mir-7059, mmu-mir-706, mmu-mir-7060, mmu-mir-7061, mmu-mir-7063, mmu-mir-7064, mmu-mir-7065,
mmu-mir-7066, mmu-mir-7067, mmu-mir-7068, mmu-mir-7069, mmu-mir-707, mmu-mir-7070, mmu-mir-7071, mmu-mir-7073, mmu-mir-7074, mmu-mir-7075, mmu-mir-7077, mmu-mir-7078, mmu-mir-7079, mmu-mir-7080, mmu-mir-7081, mmu-mir-7082, mmu-mir-7084, mmu-mir-7085, mmu-mir-7087, mmu-mir-7088, mmu-mir-7089, mmu-mir-709, mmu-mir-7090, mmu-mir-7091, mmu-mir-7094-1,
mmu-mir-7094-2, mmu-mir-7115, mmu-mir-7116, mmu-mir-7117, mmu-mir-7118, mmu-mir-7119, mmu-mir-718, mmu-mir-719, mmu-mir-721, mmu-mir-7212, mmu-mir-7213, mmu-mir-7219, mmu-mir-7224, mmu-mir-7225, mmu-mir-7226, mmu-mir-7227, mmu-mir-7233, mmu-mir-7235, mmu-mir-7237, mmu-mir-744, mmu-mir-7578, mmu-mir-760, mmu-mir-761, mmu-mir-762, mmu-mir-7646,
mmu-mir-7647, mmu-mir-7648, mmu-mir-7650, mmu-mir-7651, mmu-mir-7652, mmu-mir-7653, mmu-mir-7654, mmu-mir-7655, mmu-mir-7656, mmu-mir-7658, mmu-mir-7659, mmu-mir-7661, mmu-mir-7663, mmu-mir-7665, mmu-mir-7666, mmu-mir-7667, mmu-mir-7668, mmu-mir-7669, mmu-mir-7670, mmu-mir-7671, mmu-mir-7672, mmu-mir-7674, mmu-mir-7675, mmu-mir-7676-1, mmu-mir-7676-2,
mmu-mir-7677, mmu-mir-7678, mmu-mir-7679, mmu-mir-7682, mmu-mir-7686, mmu-mir-7687, mmu-mir-7688, mmu-mir-7a-1, mmu-mir-7a-2, mmu-mir-7b, mmu-mir-8090, mmu-mir-8092, mmu-mir-8093, mmu-mir-8094, mmu-mir-8095, mmu-mir-8096, mmu-mir-8097, mmu-mir-8098, mmu-mir-8099-1, mmu-mir-8101, mmu-mir-8102, mmu-mir-8103, mmu-mir-8104, mmu-mir-8105, mmu-mir-8106,
mmu-mir-8107, mmu-mir-8108, mmu-mir-8109, mmu-mir-8111, mmu-mir-8112, mmu-mir-8113, mmu-mir-8115, mmu-mir-8116, mmu-mir-8118, mmu-mir-8119, mmu-mir-8120, mmu-mir-872, mmu-mir-874, mmu-mir-877, mmu-mir-92a-1, mmu-mir-92b, mmu-mir-93, mmu-mir-9718, mmu-mir-9768, mmu-mir-9769
